acetoin
Homo sapiens, DSigDB

Evidence: text mining of abstracts

Genes named with it (4):
- DECR1 (2,4-dienoyl-CoA reductase 1): PMID 23666479, 22709677, 22805527, 21515780, 24441158
- LDHA (lactate dehydrogenase A): PMID 21296946, 21296946, 24669952, 22989924, 24657865, 24251099
- NDUFA5 (NADH:ubiquinone oxidoreductase subunit A5): PMID 22728188, 23981315, 23665191, 20126645, 24525333, 25036158
- SLC7A1 (solute carrier family 7 member 1): PMID 20154332, 19897617, 24031795, 23852155, 19667382
